Organism: Homo sapiens
Source: Harmonizome dataset TISSUES Text-mining Tissue Protein Expression Evidence Scores
Set type: tissue
Association: protein-tissue associations from automated text-mining of biomedical literature
Measurement: association by text-mining

Genes (286):
LHX4, BLNK, EPHA3, DUSP1, PBX1, EFNA5, STAT5B, TCF3, JAK3, WNT3A, NR3C1, ABL1, CD19, CD59, MTOR, CD55, SYK, OSGEP, CCNB1, PTPRC, SPIB, PTPRD, PTPN12, MME, IL2,
BACH2, IGHD3-10, PREB, BCR, EVPL, PTPN11, POU2F2, CBL, TP53, MAPK8, DDX51, TNFSF10, JAK2, LDLR, LYN, BTK, ITGA5, G6PD, CD24, IGHV4-39, ITGA4, PCDHGA12, CRKL, CHL1, CD34,
NFKBIA, CD9, IL1A, CD79B, NFKBIB, HDAC9, RGS16, ATRIP, CADM1, IGLV7-43, EHMT2, CD82, KMT2A, CXCL12, FN1, NELFB, RAB5C, DNTT, VCAM1, PNMA6A, PAX5, MUS81, LIG4, APBA1, PACSIN2,
IGHV3-30, TOP2B, IRF2, TNFRSF10A, CASP9, CASP3, ANXA5, ABL2, CCRL2, FPGS, FLT3, BCL2L1, CD7, LRP1B, SIGLEC10, BATF, MMP28, NFKBIE, NKX6-1, JAK1, SLC2A14, TOM1, ITGA6, PIF1, CD47,
PPP1R13L, FUT8, PTPN1, ST6GAL2, HOXB8, CD72, GCAT, FAF1, BAX, SLC1A7, RECQL4, IL3, HDAC1, SMPD2, SRC, MSH2, CRK, SLC4A3, CD22, MCM4, HOXB5, ULBP2, KLRC3, MYC, DCLRE1C,
TENT4A, PTPRA, DYNC1H1, WAS, VPREB1, ZFP36, IGHV4-34, RELB, HECA, PLCG1, CD74, CASP8, EHMT1, REL, NFIL3, CCND2, BCL2, GRB2, MIR22, FYN, EED, IL1RN, POU2AF1, CDK4, PIM2,
SELENBP1, CAND2, CXCR4, REV3L, DEK, MAPK3, SELL, XRCC6, PTPRF, DHODH, TSPO, NFYA, P4HB, HNRNPU, CDK2, CSPG4, CD38, IKZF1, PIGF, XIAP, IL7R, CCND3, IRF4, CD5, TMEM132D,
CD53, SELE, RBSN, MNX1, AKT1, IGBP1, ATR, IL4, OR10A4, ATIC, RCAN1, HMGB2, JUND, SMAD7, EZH2, ST6GAL1, KCNK2, CHEK1, FADD, ASRGL1, SATB1, TYRO3, ID1, ETS1, IFNA21,
IFNA17, BCL2L11, RFC2, RRAS, HOXB7, DAXX, SFN, WNT10A, ASXL1, HCK, HDAC3, IL32, RASA1, GADD45B, WNT16, TYK2, SARS1, CR2, ISG15, C4A, FBXO17, IKBKG, EPHB4, LCP2, CDKN1C,
TYROBP, EBF1, CST7, PLK1, PRDX6, SLC1A5, BTC, CNTN2, TRAF3, TMEM11, CXCR5, CALCA, IL1R1, KMO, TICAM2, FCER2, PARP1, EFNB2, TGFB1, PDCL, E2F1, SMAD6, CD40, TNFRSF1A, CDKN1A,
IKBKB, FANCD2, SLPI, ASNS, RCC1, SPG7, TOP1, HMGA2, ID4, PRKDC, AICDA, PCSK6, FKBP5, NONO, SDC1, TNF, LPO, ST3GAL4, FOSB, TPMT, MDM2, CFLAR, AK6, SMPD1, ANPEP,
CSNK2A1, TNFSF13B, PDGFA, IL2RA, ITK, PTEN, CD79A, PDXK, CENPV, SLC29A1, H2AX

Gene set: pre-b acute lymphoblastic leukemia cell
The most common subtype, consisting of small uniform lymphoblasts that do not synthesize complete functional immunoglobulins. The term has sometimes been restricted to the minority of the larger group that synthesize heavy chains of immunoglobulins. (BRENDA Tissue and Enzyme Source Ontology, BTO_0001094)
